Organism: Homo sapiens
Source: miEAA, NPInter mature

microRNAs (43):
- hsa-miR-1253
- hsa-miR-1255a
- hsa-miR-1255b-5p
- hsa-miR-1272
- hsa-miR-1294
- hsa-miR-1322
- hsa-miR-141-3p
- hsa-miR-1827
- hsa-miR-1913
- hsa-miR-200a-3p
- hsa-miR-298
- hsa-miR-3123
- hsa-miR-3130-3p
- hsa-miR-3150a-3p
- hsa-miR-3174
- hsa-miR-3175
- hsa-miR-324-3p
- hsa-miR-342-3p
- hsa-miR-34a-3p
- hsa-miR-34b-3p
- hsa-miR-34c-3p
- hsa-miR-4271
- hsa-miR-449a
- hsa-miR-449b-3p
- hsa-miR-449c-3p
- hsa-miR-452-3p
- hsa-miR-486-3p
- hsa-miR-494-3p
- hsa-miR-518d-3p
- hsa-miR-518e-3p
- hsa-miR-518f-3p
- hsa-miR-519a-3p
- hsa-miR-519b-3p
- hsa-miR-519c-3p
- hsa-miR-520c-3p
- hsa-miR-522-3p
- hsa-miR-523-3p
- hsa-miR-526a-5p
- hsa-miR-583
- hsa-miR-635
- hsa-miR-670-3p
- hsa-miR-711
- hsa-miR-891b

microRNA set: FKBP1B
